Organism: Homo sapiens
Source: Blood transcription modules (Li and others, 2014)

Genes (12):
- ADSL (adenylosuccinate lyase)
- ATIC (5-aminoimidazole-4-carboxamide ribonucleotide formyltransferase/IMP cyclohydrolase)
- CCT3 (chaperonin containing TCP1 subunit 3)
- CCT7 (chaperonin containing TCP1 subunit 7)
- CHCHD3 (coiled-coil-helix-coiled-coil-helix domain containing 3)
- FKBP3 (FKBP prolyl isomerase 3)
- GMPS (guanosine monophosphate synthase)
- IMPDH2 (inosine monophosphate dehydrogenase 2)
- MTHFD1 (methylenetetrahydrofolate dehydrogenase, cyclohydrolase and formyltetrahydrofolate synthetase 1)
- PAICS (phosphoribosylaminoimidazole carboxylase and phosphoribosylaminoimidazolesuccinocarboxamide synthase)
- PFAS (phosphoribosylformylglycinamidine synthase)
- RUVBL2 (RuvB like AAA ATPase 2)

Module: purine nucleotide biosynthesis (M212)
